hsa-miR-4493
Homo sapiens, Harmonizome dataset TargetScan Predicted Nonconserved microRNA Targets

Link: http://www.targetscan.org/cgi-bin/targetscan/vert_70/targetscan.cgi?mirg=hsa-miR-4493
Set type: microRNA
Association: target gene-microRNA associations predicted using nonconserved miRNA seed sequences
Measurement: association by computational motif search

Genes (420):
NIPSNAP1, SMIM21, SIAE, CYP19A1, FBLN5, FUT8, MMRN2, MPL, GABRG1, FCAMR, SCO1, AFG1L, ZNF121, SP140L, ZNF568, PRPF18, PPTC7, HS3ST1, PSMB5, ZNF780A, PYCR1, BID, RPN1, GMDS, ZNF367,
NLRP4, ITPRID1, H2AB1, HAVCR2, TESK1, KBTBD12, CIAO1, GNPDA1, IL12B, ING5, S100A11, SIM2, ERMAP, ZNF747, SLITRK4, NOTO, MXI1, NUAK2, TRAPPC9, LRRC14, CLEC5A, YWHAH-AS1, HEPN1, PARVB, LDB2,
MSANTD4, RALGAPA1, DMAC1, ST7, H2AB3, TMEM119, SLC35A5, KCNMB3, SFTPA2, PROP1, NOTCH2NLA, LSS, FIS1, EIF2S3, ZFP36, MYOZ3, CST9, PCF11, FNTB, HNF1A, AACS, ZNF70, KIT, MPP7, PLXNA2,
B4GALT1, CHURC1-FNTB, FRY, ENTREP2, LRRTM4, TSSK2, GOLPH3, CLVS1, KRT72, ERN1, PTK7, GSTM4, BORCS5, FAM120AOS, LARGE1, RPS19BP1, TNS4, SLC39A7, ZNF587, RPAP3, SLC6A7, CASP2, ZNF500, AHCY, CREM,
LRRC27, ZNF827, ZNF540, SFRP4, CFAP47, DHRS11, BFAR, CC2D1B, TNFRSF1A, PLCB1, SELE, HYCC1, PCDH11X, GALNT16, EMID1, EGFR, PSME3, GPR88, PSKH1, XDH, KRT76, ATXN7L1, MACROD2, CLDN11, PARD3B,
VAV2, TSPYL4, PURA, TUFT1, VSIG4, SMIM7, IRAK4, TLR5, PARP16, PER3, ZFP64, RMP64, ACTR1A, ZNHIT1, PLXNA1, HABP2, SLC7A13, IL2, CDT1, DCAF5, SLC13A5, ZNF514, PELI3, RAD50, DEK,
CCDC134, PKNOX2, FZR1, TRAF4, BTG1, EBF4, TMEM184B, MICAL3, ADAM10, KLHL25, WDR59, EOLA1, TUT7, CMTM3, NR2E1, GID8, TACR2, ZNF324, TFEB, SLC66A1LP, RNF25, DPP9-AS1, SYNC, HDLBP, BBLN,
IRS2, ARHGEF10L, PRDM2, ACTR2, MPP2, ZNF280C, TIGIT, ZNF594, CDX2, ODAD2, DAPK3, ANKRD54, HAP1, POLR3H, NHLRC4, RBM20, CHRAC1, CHMP1A, NUB1, B4GALT5, CD99, ASB16, NFX1, DBNDD1, PLA2G2F,
PPP2R2D, STRA6, C1orf226, TANGO6, MEGF6, CBFA2T2, AKT1S1, SUN2, RBM14, GATA6, ABCB11, MON1B, DIMT1, NIPA2, FCRL5, AKAP19, CYP4A11, VAMP3, HADHB, RGL1, TMEM129, TCEAL6, FLG2, B4GALNT3, FBXL20,
MGAT5B, ARHGAP27, SYS1, CORIN, GAREM2, GAB2, UBR2, GARRE1, GUCD1, ZSCAN10, KIF17, UBE2Q2, RABL6, ZNF24, UPF1, KAAG1, CHST10, CLCA2, VSTM2L, RHBDL1, SETD1B, SYTL5, FZD10, CD84, ARHGEF5,
G6PC2, HMOX1, RAB14, VXN, SPHK1, KRT71, ZNF354C, YPEL1, RAB40C, FAM170A, RBBP9, GNAI2, TBC1D30, GTF2F1, COA3, SURF1, VMAC, EXOC3, SRSF1, ACTC1, HGS, PDE1A, PHETA1, ZKSCAN4, LMAN2L,
CACNG4, UBE2J2, OTUD7B, ZNF133, ZNF589, HNF4A, MALL, PPP1R3D, KBTBD3, NCK1, ZNF518A, USP46, CDKL2, RAB35, ZNF180, CTTN, NUDT5, SH3RF2, SLC1A3, DLL4, ATPAF2, RRM2, ACTR5, SH2D4B, NKX2-2,
ODF2L, C11orf16, DGKI, ENKUR, ANK2, SNAP47, TNFRSF8, FBXL3, GRIN2A, NOTCH4, RHBDD2, MAST4, ACSM2A, NDUFAF4, MMP11, SH3D19, SZT2, SEC31B, WLS, MXD4, LZTFL1, DOCK5, MFSD1, JMY, SH3GLB1,
MIGA1, ST13, CT45A6, CT45A2, PATL1, MAPKBP1, THPO, SYT9, IL24, VPS52, MRPL11, ILDR2, PPIH, ADD3, NASP, CT45A1, IRF2, SARAF, TBC1D28, SPPL2B, PTGER3, ZNF230, KCNRG, FLI1, TMX3,
RHOU, NAGS, DCAF4L1, ARGFX, CDC25C, OSBPL2, AIFM2, FBXL17, SMOC1, C3orf22, UBE2O, PCOLCE, RS1, SPEG, ATP5IF1, TUSC3, SAMTOR, EFTUD2, PXDC1, PDE8B, RGS5, SUOX, OPTC, LYN, VPS26A,
MTCH2, NUDT2, HSPA6, PLEKHB1, STARD7-AS1, CBX2, MBP, UBXN6, TMEM201, GPKOW, TOM1L1, SLC6A4, GALNT13, ZSCAN2, NRL, WBP1L, DCAF4L2, RAP2B, ARID4B, CFLAR, TBC1D25, NUDT16, ITGA10, PMM2, ETV3L,
PLA2G4C, CT45A5, ZNF324B, BACH1, FOXN4, PPP1R3F, LONRF2, ZFY, DBR1, PNCK, CHST11, YWHAQ, ISLR, SLC12A3, CSRNP2, QSER1, LHX6, EPHA10, TRAPPC11, PCSK7
